Disease: familial isolated trichomegaly
Species: Mus musculus
Database: Alliance of Genome Resources disease annotations
Description: An eyelid disease characterized by prolonged anagen phase of the eyelash hairs resulting in extremely long eyelashes that has material basis in homozygous or compound heterozygous mutation in the FGF5 gene on chromosome 4q21.21.
Identifier: DOID:0111566
Synonyms: FGF5-RELATED CONDITION; long eyelashes; TCMGLY; trichomegaly
Parent terms: is a autosomal recessive disease; is a hair disease; is a eyelid disease
Evidence codes: IEA electronic annotation

Associated genes (1):
- Fgf5 (fibroblast growth factor 5): implicated via orthology, IEA based on FGF5 (Hsa)
